superficial stratum of cerebellar vermis
Mus musculus, Enrichr library Allen Brain Atlas

Set type: genes expressed above or below the brain average in a brain structure
Resource: http://www.brain-map.org/

Up-regulated or higher (301):
Arhgef37, Efhb, Metrn, Opn3, Mapkbp1, Slc1a6, Rora, Paqr6, Nexn, Uap1l1, Appl2, Tst, Lfng, Gpr55, Slc4a4, Aph1b, Phactr4, Slc35e4, Git2, Hbegf, Lats2, Fnip2, Pcdhgc3, Abcd3, Ceacam1,
Npas3, Syne1, Kcnk1, Zic2, Dytn, Pcdhga2, Adgrg6, Ints11, Strn3, Grid2, Fem1c, Fgd3, Pdcl, St3gal2, KIAA2026, Lrig1, Crtam, CCL3L3, Lrch1, Inpp5e, Wnt3, Them4, Snrnp200, Lgi4, Plxdc1,
Nobox, C2ORF54, Grm4, Pim1, Dusp10, Exph5, Chd7, Ubn2, Sec31b, Hdac8, Fam107b, Sned1, Gna13, Nkain4, Aff1, Rcor2, Ttll5, Slc20a2, Arhgap5, Mybpc1, Ablim1, Specc1, Btg1, LOC100507656, Ppp6r2,
Prex2, Lgr4, Gng13, Pde5a, Mpeg1, Dpf3, CLCA4, Neurod1, Rusc1, Hipk2, B3gnt5, Trpc3, Zbtb46, Cdh15, Smarcd2, Dgkd, Tnc, Cdkn1b, Itpripl2, Acot2, Stk17b, Zkscan14, Mcc, Wfdc5, Timp4,
Tmem47, Dnm3, Prkg1, C1ORF21, Lcat, Casq2, Eps8l3, Hk2, Sfxn5, Calhm2, Gm2a, Gpr37l1, Svil, Pitpnm1, Phc2, Gpr180, Prag1, Frem1, Prss57, Slc41a3, Col18a1, Pkd2l2, Pcsk6, Slc9a3, Jup,
Astn2, Prdm16, Vim, Or1l8, KIAA1377, Psd2, Zic1, Homer3, Tacr2, Galnt13, Wiz, Il16, Tmem179b, Fgf7, Nwd1, Mpzl1, Cyth3, Cherp, Selenon, Ptch1, Dipk1c, Tjp2, Hcn4, Tmem41a, Tmem204,
Dusp5, Ptprz1, Slc25a18, Treml1, Ppargc1b, Cep295nl, Snrk, Pigg, Gria4, Chn2, Pdp2, Pax6, Gipc2, Alpk2, Kit, Tex261, Arap1, Pkp3, Lin28a, Pogk, Prpf38b, Zfp687, Ppfia1, Creg1, S1pr1,
Htr1b, Cdc42ep4, Pcp2, Atp2a3, Pi16, Tspan15, Slc35d1, Coro2b, Foxk2, Pals2, Hsd11b1, Itga3, Ly75, Cep120, Rnf19b, Gli1, Rprd1b, Cbln1, Ntn1, En2, Selenom, Tfcp2l1, Fam117a, C3ORF58, Max,
Erc1, Dnali1, Lhpp, Hif3a, Fam107a, Hes3, Mmp24, Ro60, Mmp25, MRGPRX4, Cadm3, Asph, Nat8b-ps, Rfx4, Kcnt1, Ptprc, Syne2, Boc, Lingo3, Dao, ZNF780B, Rgl3, Kcnc1, Mrpl9, Gdf10,
Acsbg1, Cep76, Hopx, Stk36, Pcbp4, Chml, Cep72, Ltbp2, Rnh1, Cxcl14, Ccdc28b, Dck, Ptprm, Avpr1a, Fam78b, ZNF799, Ptpn13, Foxp4, Kcnn3, Pepd, Arhgap31, A2m, Pappa2, Mtus1, Kitl,
Als2, Icmt, Myorg, Elovl2, Aqp4, B3galnt2, Cbll1, Dnajc3, Dap, Rps6ka1, Rab43, Cnksr3, Bcar1, Itgb1bp1, Reln, Grm1, Srd5a3, Pex13, Slc9a5, Smad5, Odf2, Lrp8, Hunk, Celsr1, Cbln3,
Catsper1, Card6, Plekhg2, Hepacam, Ebf1, Atxn7l1, Spry3, Pcgf2, Cxcr1, Grin2c, Rdh11, Impdh1, Tut4, Slc22a4, Gpr63, Polr3k, Mybpc3, Slc35c1, Lims2, Ptprr, Lhx1, Gprc5c, Zic4, G6pdx, Tbx3,
Pla2g2e

Down-regulated or lower (300):
Akt1, Aplp1, Rpl8, Tcea2, Gabrb3, Nop56, Ddi2, Dhx30, Tro, Rps8, Ankrd46, Entpd1, Thoc3, Matk, Csnk1e, Gnb2, Skp1, Rpl27a, Mest, Ppp1r12a, Eeig1, Trappc6b, Myl6, Chrm3, Cox4i1,
Nipal3, Dpysl2, Ppia, Chga, Anapc4, Rps6ka4, Dnajc13, Rpl6, Cdkn2c, Cox7a2, Atxn7l3b, Fam171b, Mc4r, Vps28, Bag2, Kif1a, Ntpcr, Atl1, Atp11b, F8, Pla2g6, Fto, Rcc1, Cog2, Ids,
Rps25, Amotl1, Fam98c, Erlin1, Ssh3, Cd200, Hk1, Pafah1b2, N4bp2l2, Slc25a12, Fbxo45, Arr3, Hsp90ab1, Hectd2, Dbnl, Sart3, Trex1, Lrrc45, Memo1, Gabra3, Ralyl, Bcl2l2, Gtf3c5, Mtmr6, Eid3,
Tfpt, Lime1, Clta, Map2k4, Rbm6, KIAA0895, Mmachc, Adck5, Exosc2, Agpat4, Tfcp2, Btrc, Ehd2, Enah, Uchl1, Get3, Ak5, Rhob, Dync1li1, Nsun2, Tmem179, Camta1, Dnajc8, Sec61a2, Gga2,
Wdr47, Thap4, Dnajc21, Lmbr1, Smurf1, Plk4, Pak3, Arhgdig, Scoc, Ddx39a, Cnot10, Dynll1, Cacna1h, Rps16, Ap2s1, Asphd2, Kdm4b, Marcksl1, Txndc5, Evi2b, Gng2, Nol6, Wdr1, Kars1, Actl6b,
Rrp7a, Herc2, Trpc4ap, Pllp, Amfr, Nsfl1c, Tsc22d1, Mapk9, Carhsp1, Aspdh, Arpc1a, Nol12, Ftsj3, Epm2aip1, Cdh8, Rpl35a, Eml2, Cox7a2l, Begain, Aurka, Slc22a17, Imp3, Rps7, Add1, Pam,
Pdlim7, Rtn3, Tcaf1, Lta4h, Arhgef1, Nudc, Prickle2, Fuca2, Pld3, Rpl23, Bend5, Tsr2, Bscl2, Hook2, Nol3, Coro1c, Nars2, Rexo2, Dusp26, Irx3, Tubg2, Rufy2, Rps21, C10ORF35, Gabrb1,
Evl, Gclc, Drc3, Gnpat, Insyn2a, Arf5, C15ORF57, Necab2, Cstf2, Rps23, Hsd17b13, Pfn2, Homer2, Ttc3, Adck1, Brd8, Exosc7, Ripply3, Resp18, Tipin, Kcnv2, Myh4, Lancl2, Hnrnpd, Cmas,
G3bp2, Ylpm1, Rps15, Kcnt2, Sgsm1, Usp11, Mycbp2, Arl5a, Erh, Psma7, Tbc1d14, Zfp410, C5ORF30, Cbr1, Shoc2, Fdft1, Mtif2, Gramd1a, Cyp51, Vgf, Rgs4, Vsnl1, Sod1, Crtac1, Tuba1b,
Ssbp4, Scarb2, Ankrd10, Ccdc136, Tceal6, Ube2v1, Snapc1, Rpl5, Rps24, Vps37c, N4bp2l1, Sugp2, Tubb2a, Rimbp2, Abhd14b, Klhdc8a, Frat1, Rps19, Robo1, Ppp2cb, Dus1l, Erbb4, Pcsk1n, Syn1, Slc1a1,
Slc25a11, Pfdn2, Gmfb, Csmd3, Arhgdia, Comt, Ankrd11, Naca, Mns1, Ywhab, Wsb1, Ap2m1, Hdac3, Phka2, Swi5, Bnip3, Prkar1b, Terf1, Stmn1, Gpc1, Ppfia3, Ndufb9, Slc6a7, Stxbp6, Nle1,
Rabepk, Rps28, Rab27b, Pcyox1, Nxf1, Tsen34, Ezh1, Fbxw2, Riok2, Mllt11, Ccdc81, Atp8b2, S100pbp, C21ORF59, Eif3i, Myh11, Htr2a, Sumo1, Pgrmc1, Mybbp1a, Xpo7, Fabp5, Syngr3, Eipr1, Ddhd1
